# Nerve Pain

Organism: Homo sapiens
Source: DisGeNET, all sources
Class: Sign or Symptom

Score 0.3 or more (16):
- AGER (advanced glycosylation end-product specific receptor)
- CACNA2D1 (calcium voltage-gated channel auxiliary subunit alpha2delta 1)
- CYP17A1 (cytochrome P450 family 17 subfamily A member 1)
- GFRA1 (GDNF family receptor alpha 1)
- GRM5 (glutamate metabotropic receptor 5)
- HMGB1 (high mobility group box 1)
- HTR2C (5-hydroxytryptamine receptor 2C)
- NTRK1 (neurotrophic receptor tyrosine kinase 1)
- OPRM1 (opioid receptor mu 1)
- PRKG1 (protein kinase cGMP-dependent 1)
- SCN9A (sodium voltage-gated channel alpha subunit 9)
- SCN10A (sodium voltage-gated channel alpha subunit 10)
- TAC1 (tachykinin precursor 1)
- TNF (tumor necrosis factor)
- CXCR4 (C-X-C motif chemokine receptor 4)
- GAL (galanin and GMAP prepropeptide)

Score below 0.1, mostly text-mined (2):
BDNF, GRIN1

UMLS: C0751372
